Pituitary adenylate cyclase-activating 38 (PACAP-38)
Therapeutic Target Database, clinical trial target

Gene: ADCYAP1
Synonyms: Pituitary adenylate cyclase-activating polypeptide; PACAP38; PACAP27; PACAP-38; PACAP-27; PACAP; ADCYAP1
Class: Glucagon
Function: Binding to its receptor activates G proteins and stimulates adenylate cyclase in pituitary cells. Promotes neuron projection development through the RAPGEF2/Rap1/B-Raf/ERK pathway.

Drugs by highest clinical status
Phase 1: PACAP38 (modulator)
